Organism: Rattus norvegicus
Source: Gene Ontology annotations
Aspect: biological process
Evidence codes: ISO sequence orthology

Genes annotated directly (3):
- Mir10a (microRNA 10a): involved in, ISO
- Mir134 (microRNA 134): involved in, ISO
- Mir204 (microRNA 204): involved in, ISO

GO term: negative regulation of cardiac muscle myoblast proliferation
Any process that stops, prevents, or reduces the frequency, rate or extent of cardiac muscle myoblast proliferation.
Identifier: GO:0110023
Parent terms: is a regulation of cardiac muscle myoblast proliferation; is a negative regulation of myoblast proliferation
Regulates: negatively regulates cardiac muscle myoblast proliferation
